# PD134834

Organism: Homo sapiens
Source: Probes & Drugs

Targets (5):
- PLG (plasminogen): biochemical pActivity 6.05
- PLAT (plasminogen activator, tissue type): biochemical pActivity 5.16
- F10 (coagulation factor X): covalent; biochemical pActivity 4.0
- PLAU (plasminogen activator, urokinase): covalent; biochemical pActivity 8.38
- F2 (coagulation factor II, thrombin): biochemical pActivity 6.41
